polycystic liver disease 4
Rattus norvegicus, Rat Genome Database disease ontology annotations

A liver disease characterized by adult-onset of liver cysts arising from the bile duct epithelium that has material basis in heterozygous mutation in the LRP5 gene on chromosome 11q13.

Identifier: DOID:0060977
Synonyms: PCLD4; polycystic liver disease 4 with or without kidney cysts
Parent terms: is a polycystic liver disease
Evidence codes: ISO sequence orthology

Genes annotated directly (1):
- Lrp5 (LDL receptor related protein 5): ISO from OMIM; ISO from ClinVar PMID:11719191
